Human immunodeficiency virus Maturation (HIV Mat)
Therapeutic Target Database, clinical trial target



Drugs by highest clinical status
Phase 2: GSK2838232 (modulator); BMS-955176 (inhibitor); GSK3640254
